# retinal degeneration

Organism: Homo sapiens
Source: Alliance of Genome Resources disease annotations
Evidence codes: IAGP association of genotype and phenotype; IDA direct assay; IEA electronic annotation; IMP mutant phenotype

A retinal disease that is characterized by deterioration of the retina caused by the progressive and eventual death of the cells of the retina.

Associated genes (77):
- HDAC4 (histone deacetylase 4): implicated, IDA PMID:19131628
- OTX2 (orthodenticle homeobox 2): implicated via orthology, IEA based on oc (Dme)
- LCK (LCK proto-oncogene, Src family tyrosine kinase): marker via orthology, IEA based on Lck (Rno)
- CS (citrate synthase): implicated via orthology, IEA based on Cs1 (Dme)
- ACVR1C (activin A receptor type 1C): marker via orthology, IEA based on Acvr1c (Rno)
- PLCB4 (phospholipase C beta 4): implicated via orthology, IEA based on norpA (Dme)
- IFT172 (intraflagellar transport 172): implicated via orthology, IEA based on Ift172 (Mmu)
- CLU (clusterin): marker via orthology, IEA based on Clu (Rno)
- SAXO6 (stabilizer of axonemal microtubules 6): implicated via orthology, IEA based on Saxo6 (Mmu)
- C3 (complement C3): marker via orthology, IEA based on C3 (Rno)
- CRH (corticotropin releasing hormone): marker via orthology, IEA based on Crh (Rno)
- MERTK (MER proto-oncogene, tyrosine kinase): implicated via orthology, IEA based on Mertk (Rno)
- ABCA4 (ATP binding cassette subfamily A member 4): implicated, IAGP PMID:22661473
- ACSL3 (acyl-CoA synthetase long chain family member 3): marker via orthology, IEA based on Acsl3 (Rno)
- RAB6C (RAB6C, member RAS oncogene family): implicated via orthology, IEA based on Rab6 (Dme)
- CDKN1A (cyclin dependent kinase inhibitor 1A): marker via orthology, IEA based on Cdkn1a (Rno)
- EYS (EGF-like photoreceptor maintenance factor): implicated via orthology, IEA based on eys (Dme)
- NDUFAF6 (NADH:ubiquinone oxidoreductase complex assembly factor 6): implicated via orthology, IEA based on sicily (Dme)
- CEP290 (centrosomal protein 290): implicated via orthology, IEA based on cep290 (Dre)
- VDAC2 (voltage dependent anion channel 2): implicated via orthology, IEA based on porin (Dme)
- LCN2 (lipocalin 2): implicated via orthology, IEA based on Lcn2 (Rno)
- CRX (cone-rod homeobox): implicated via orthology, IEA based on oc (Dme)
- SOX2 (SRY-box transcription factor 2): marker via orthology, IEA based on Sox2 (Rno)
- DCTN2 (dynactin subunit 2): implicated via orthology, IEA based on DCTN2-p50 (Dme)
- NOS3 (nitric oxide synthase 3): implicated via orthology, IEA based on Nos3 (Rno)
- PHLDA1 (pleckstrin homology like domain family A member 1): marker via orthology, IEA based on Phlda1 (Rno)
- BARD1 (BRCA1 associated RING domain 1): marker via orthology, IEA based on Bard1 (Rno)
- PKD2 (polycystin 2, transient receptor potential cation channel): implicated, IMP PMID:16943309
- C2 (complement C2): marker via orthology, IEA based on Cfb (Rno)
- SCO2 (synthesis of cytochrome C oxidase 2): implicated via orthology, IEA based on Scox (Dme)
- KCNH8 (potassium voltage-gated channel subfamily H member 8): marker via orthology, IEA based on Kcnh8 (Rno)
- DMD (dystrophin): marker via orthology, IEA based on Dmd (Rno)
- OFD1 (OFD1 centriole and centriolar satellite protein): marker via orthology, IEA based on Ofd1 (Rno)
- PROM2 (prominin 2): implicated via orthology, IEA based on prom (Dme)
- PDE6C (phosphodiesterase 6C): implicated via orthology, IEA based on pde6c (Dre)
- PF4V1 (platelet factor 4 variant 1): marker via orthology, IEA based on Pf4 (Rno)
- TFPI2 (tissue factor pathway inhibitor 2): implicated, IDA PMID:15184935
- RAB6B (RAB6B, member RAS oncogene family): implicated via orthology, IEA based on Rab6 (Dme)
- BCL2 (BCL2 apoptosis regulator): marker via orthology, IEA based on Bcl2 (Rno) | implicated, IDA PMID:10704489
- OTX1 (orthodenticle homeobox 1): implicated via orthology, IEA based on oc (Dme)
- NMNAT1 (nicotinamide nucleotide adenylyltransferase 1): implicated via orthology, IEA based on Nmnat1 (Mmu)
- IFT122 (intraflagellar transport 122): implicated via orthology, IEA based on ift122 (Dre)
- KCNJ10 (potassium inwardly rectifying channel subfamily J member 10): marker via orthology, IEA based on Kcnj10 (Rno)
- PRPH2 (peripherin 2): implicated, IAGP PMID:7862413; IAGP PMID:9052636; IAGP PMID:18050133
- VDR (vitamin D receptor): marker via orthology, IEA based on Vdr (Rno)
- RAB6A (RAB6A, member RAS oncogene family): implicated via orthology, IEA based on Rab6 (Dme)
- VDAC1 (voltage dependent anion channel 1): implicated via orthology, IEA based on porin (Dme)
- FSCN2 (fascin actin-bundling protein 2, retinal): implicated via orthology, IEA based on Fscn2 (Mmu)
- SH3RF1 (SH3 domain containing ring finger 1): marker via orthology, IEA based on Sh3rf1 (Rno)
- SERPINF1 (serpin family F member 1): implicated, IDA PMID:10600408
- PRNP (prion protein (Kanno blood group)): marker via orthology, IEA based on Prnp (Rno)
- OPN4 (opsin 4): implicated via orthology, IEA based on ninaE (Dme)
- ASNS (asparagine synthetase (glutamine-hydrolyzing)): marker via orthology, IEA based on Asns (Rno)
- CFB (complement factor B): marker via orthology, IEA based on Cfb (Rno)
- PDHA1 (pyruvate dehydrogenase E1 subunit alpha 1): implicated via orthology, IEA based on Pdha1 (Dme)
- PF4 (platelet factor 4): marker via orthology, IEA based on Pf4 (Rno)
- COL2A1 (collagen type II alpha 1 chain): implicated, IAGP PMID:11812423; IAGP PMID:8317498
- PARK7 (Parkinsonism associated deglycase): implicated via orthology, IEA based on park7 (Dre)
- RAB6D (RAB6D, member RAS oncogene family): implicated via orthology, IEA based on Rab6 (Dme)
- CRYGC (crystallin gamma C): implicated via orthology, IEA based on Crygc (Rno)
- PDHA2 (pyruvate dehydrogenase E1 subunit alpha 2): implicated via orthology, IEA based on Pdha1 (Dme)
- SCO1 (synthesis of cytochrome C oxidase 1): implicated via orthology, IEA based on Scox (Dme)
- CARD9 (caspase recruitment domain family member 9): marker via orthology, IEA based on Card9 (Rno)
- PDE6B (phosphodiesterase 6B): implicated via orthology, IEA based on Pde6b (Mmu)
- BDNF (brain derived neurotrophic factor): implicated via orthology, IEA based on Bdnf (Rno)
- RD3 (RD3 regulator of GUCY2D): implicated, IAGP PMID:17186464
- FCGR1A (Fc gamma receptor Ia): marker via orthology, IEA based on Fcgr1a (Rno)
- HGF (hepatocyte growth factor): implicated, IDA PMID:15505072
- INHBA (inhibin subunit beta A): marker via orthology, IEA based on Inhba (Rno)
- GPX4 (glutathione peroxidase 4): marker via orthology, IEA based on Gpx4 (Rno)
- FCGR1BP (Fc gamma receptor Ib, pseudogene): marker via orthology, IEA based on Fcgr1a (Rno)
- VCAN (versican): implicated, IAGP PMID:16877430; IAGP
- VDAC3 (voltage dependent anion channel 3): implicated via orthology, IEA based on porin (Dme)
- BAX (BCL2 associated X, apoptosis regulator): marker via orthology, IEA based on Bax (Rno)
- PTPRC (protein tyrosine phosphatase receptor type C): marker via orthology, IEA based on Ptprc (Rno)
- TBX5 (T-box transcription factor 5): marker via orthology, IEA based on Tbx5 (Rno)
- CFH (complement factor H): marker via orthology, IEA based on Cfh (Rno)

Further genes annotated to more specific terms (282):
MYO7A, GNAT2, MIR23A, CACNA1F, PCARE, USH2A, TIMP2, CERKL, MAPKAPK3, SDCCAG8, EXOSC2, TLR4, CNNM4, RDH8, WDR19, RBP3, PDZD7, SEMA4A, PDGFRB, GSTM1, PCDH15, CA4, TULP1, CHM, TLR3,
PRPS2, MT1X, RDH11, ARL2BP, CD36, RNU6-2, TBC1D32, C9, ERCC2, CTNNA1, RLBP1, MFSD8, HK1, KLC4, PPP2R3C, SAG, TFAM, POC5, PDE6A, C1QTNF5, CNGA1, GRIN2B, PIGT, AIPL1, RPE65,
TOPORS, UBAP1L, IMPDH1, VLDLR, RAX2, SLC6A6, PRPF6, FAS, CRB2, CWC27, CD46, IFT27, TIMP1, CEP250, PTEN, KIZ, PRPF4, DHDDS, IMPG2, LRAT, ELN, MTHFR, DHX38, NR2E3, FAM161A,
APOE, CACNG3, TLCD3B, KIAA1549, CHST6, FLT1, NPHP1, CACNA2D4, DACT2, KLHL7, HARS2, ITM2B, MT1E, KDR, TRA2B, NPHP4, REEP6, HTRA1, RNU4-2, SPATA7, TTC8, EFEMP1, APOH, CRYAB, PNPLA7,
KIF3B, TMEM67, MT1B, CFAP410, PROM1, RNU6-9, IDH3B, CX3CR1, USH1C, IDH3A, SIRT1, GUCA1A, GSTT1, NQO1, CLN3, MIR204, GUCA1B, ERCC6, CAT, SOD1, MT2A, PPARGC1A, UNC119, EPO, VWA8,
EDN1, NFE2L2, ESPN, KL, GSTM3, CIB2, IQCB1, LOXL1, NGF, STX3, TIMP3, PCYT1A, HGSNAT, ANXA5, RP9, HSPA8, HMCN1, MT1H, HKDC1, MT-ATP6, MT-ND4, RP2, RNU6-8, USH1G, CST3,
RBP4, CNTF, CRB1, IMPG1, BBS2, POMGNT1, ARL3, HARS1, ADIPOR1, TMEM216, MT1L, AGTPBP1, ZFYVE26, ABHD12, CHST5, CFHR1, FSD1L, PRPF31, MT1F, AGBL5, CCDC66, KCNJ13, HIF1A, SERPING1, CRYBA1,
CYP4V2, AIFM1, SOD2, DRAM2, NRL, AHI1, PITPNM3, FLVCR1, BMP4, CFAP20, CDH3, IL17A, VEGFA, CDH23, RPGRIP1L, PNPLA6, MT1A, FGF2, CFHR3, RAB28, GUCY2D, PRPF3, CHML, ARSG, TYR,
RDH5, RS1, GSTP1, ALMS1, PRPF8, MAK, MMP9, FBLN5, PON1, PRPS1, PRPS1L1, PRCD, IGF1, POC1B, SRSF10, TUB, ZNF408, RCBTB1, SNRNP200, ADAM9, NEK2, CCL2, CDKN1B, TEAD1, ROM1,
ARMS2, RPGRIP1, CLCC1, ACO2, BAD, SLC4A7, IL6, EPG5, GSR, TRNT1, CLRN1, RNU6-1, TTLL5, SERPINE1, CFI, IGF1R, BEST1, RIMS2, IGFBP2, MFRP, SAMD7, IFT140, CLEC3B, CFAP418, RP1,
IFT43, SLC7A14, ARL6, MMP2, PDE6G, CNGB1, ADGRV1, RGR, TLR2, RHO, FBN2, CRP, RPGR, FGFR2, AHR, ELOVL4, IDH3G, FDXR, MED12, CC2D2A, ALPK1, ESR1, ZNF513, ARHGEF18, CDHR1,
WHRN, CCR2, BCAN, PDGFB, RP1L1, MIR210, PRDM13

Identifier: DOID:8466
Synonyms: degeneration of retina; retina degeneration; retinal degenerations
Parent terms: is a retinal disease; is a eye degenerative disease
Child terms with annotated genes: Bietti crystalline corneoretinal dystrophy (1); infantile cerebellar-retinal degeneration (1); late-onset retinal degeneration (2); Senior-Loken syndrome 7 (1); Zeitz-Han retinal dystrophy (1); enhanced S-cone syndrome (2); hereditary spastic paraplegia 15 (1); Joubert syndrome 4 (3); Sveinsson chorioretinal atrophy (1); pigmented paravenous chorioretinal atrophy (1); snowflake vitreoretinal degeneration (1); retinitis pigmentosa (174); retinal drusen (2); macular degeneration (104); retinoschisis (2); fundus dystrophy (221); Choroideremia (2)
